GO term: pyrimidine nucleotide binding
Species: Rattus norvegicus
Database: Gene Ontology annotations
Description: Binding to a pyrimidine nucleotide, a pyrimidine nucleoside esterified with (ortho)phosphate.
Identifier: GO:0019103
Parent terms: is a nucleotide binding
Child terms with annotated genes: pyrimidine deoxyribonucleotide binding (2); pyrimidine ribonucleotide binding (4)
Aspect: molecular function
Evidence codes: IEA electronic annotation; IMP mutant phenotype; ISO sequence orthology

Genes annotated directly (2):
- Nt5c (5', 3'-nucleotidase, cytosolic): enables, IEA; ISO
- Pola1 (DNA polymerase alpha 1, catalytic subunit): enables, IMP PMID:7670930

Further genes annotated to more specific terms (6):
Dctpp1, Hsp90aa1, Hsp90ab1, Mtpap, Ugp2, Dut
